Organism: Homo sapiens
Source: Enrichr library Rare Diseases GeneRIF ARCHS4 Predictions
Set type: genes associated with a disease
Resource: https://www.ncbi.nlm.nih.gov/gene/about-generif

Genes (200):
DCAF15, TMEM127, MLLT6, TRAPPC14, NLRC5, DNM2, RAB5C, HCLS1, MOGS, RALGDS, PPP1R9B, SF1, DOCK2, SMAP2, ANXA11, RELT, TNIP1, LSP1, RASAL3, TFEB, NFKB1, KCNAB2, CARD11, ARHGAP27, GRK2,
ACTR3, WDR1, ARHGEF2, LGALS9, MSN, LCP1, EHBP1L1, HLA-A, ADAM8, MEF2D, TGFB1, LRCH4, ADAR, SBNO2, FAM53B, SBF1, STK40, REXO1, STAT5B, ISY1-RAB43, KLF13, SEPTIN9, PTK2B, TMEM259, DGKZ,
ARHGEF1, ATP2A3, ARHGAP30, DENND4B, PLCB2, CHST11, CYTH1, LYN, GRK6, PRKCD, TYK2, ATXN2L, TRAPPC10, HLA-E, NRROS, PACS1, FMNL1, RHOG, CCDC88B, TCIRG1, OGFR, STXBP2, DENND1C, IL10RA, HCK,
RAB35, PITPNM1, KDM5C, TATDN2, SUN2, CMTR1, NUP210, MAPKAPK2, GBP2, XAB2, HNRNPUL1, CSK, RPS6KA1, MAN2B1, APH1A, RUNX3, VASP, NFKB2, TNFRSF14, GAK, NCKAP1L, PARVG, GNAI2, STAT6, AP5B1,
SASH3, PPP1R18, USF2, CDC42SE1, UNC93B1, SIPA1, TMC6, RIN3, LAPTM5, PPP6R1, ARHGAP45, CHMP4B, UNC13D, IRF1, UPF1, ZNF865, CSF2RB, PTPRC, UBALD2, SZRD1, ELF4, TRIM25, PBX2, GNB2, MAP3K11,
CTDSP1, NOP9, CORO1A, AKNA, NBEAL2, GRB2, FNBP1, CLASRP, EFHD2, FBRS, PARP10, PRMT2IP, PREX1, RP11-488L18.4, CD53, IL4R, NADK, ARAP1, USP19, NOP53, CPSF7, PSD4, WDR81, CSNK1G2, TAP1,
JAK3, ADCY7, PIK3R5, CCDC88C, ARHGEF18, NOD2, MYO9B, PTPN6, THEMIS2, CRTC2, GMIP, ATXN7L3, U2AF2, RAC2, TLN1, ARHGAP4, GPSM3, PIK3CD, ANAPC2, KDM2A, MTA2, ADGRE5, LY75, DOCK8, KHNYN,
MCL1, PACSIN2, TNFRSF1B, RASSF5, MGAT1, LENG8, LCP2, SH3BP1, TEP1, FURIN, EML3, UBTF, PPP1R16B, WIPF1, CARMIL2, XPO6, MYO1G, RELB, RAPGEF1, WAS, IKZF1, ACTR2, ARRB2, TRAF3, HNRNPL

Set: Cutaneous mastocytosis
